magnesium ion transmembrane transport
Candida albicans SC5314, Gene Ontology annotations

The directed movement of magnesium ion across a membrane.

Identifier: GO:1903830
Parent terms: is a magnesium ion transport; is a monoatomic cation transmembrane transport
Child terms with annotated genes: mitochondrial magnesium ion transmembrane transport (3)
Aspect: biological process
Evidence codes: IEA electronic annotation

Genes annotated directly (2):
- MNR2 (putative Mg(2+) transporter): acts upstream of or within, IEA
- ALR1 (Mg(2+) transporter): acts upstream of or within, IEA

Further genes annotated to more specific terms (3):
- CAALFM_C400820WA (uncharacterized protein)
- CAALFM_C602150CA (uncharacterized protein)
- MRS2 (Mrs2p)
